Disease: factor VII deficiency
Species: Homo sapiens
Database: Rat Genome Database disease ontology annotations
Description: A blood coagulation disease that is characterized by easy bleeding, has symptom epistaxis, bleeding of the gums, menorrhagia, and occasionally hemarthrosis, and has material basis in autosomal recessive inheritance of mutation in the F7 gene, which encodes coagulation factor VII, an important factor in the clotting cascade.
Identifier: DOID:2215
Synonyms: F7 deficiency; factor VII deficiencies; hypoproconvertinemia; stable deficiency
Parent terms: is a autosomal recessive disease; is a hemorrhagic disease; is a Inherited Blood Coagulation Disease; is a Coagulation Protein Disorders
Evidence codes: EXP inferred from experiment; IAGP association of genotype and phenotype

Genes annotated directly (2):
- F7 (coagulation factor VII): EXP from CTD PMID:20885134; IAGP from ClinVar; IAGP from OMIM; 21 more
- F8 (coagulation factor VIII): IAGP from ClinVar PMID:25741868
